Disease: hereditary spastic paraplegia 76
Species: Homo sapiens
Database: Rat Genome Database disease ontology annotations
Description: A hereditary spastic paraplegia that has material basis in mutation in the CAPN1 gene on chromosome 11q13.
Identifier: DOID:0110821
Synonyms: autosomal recessive hereditary spastic paraplegia-76; autosomal recessive spastic paraplegia 76; autosomal recessive spastic paraplegia type 76; spastic paraplegia-76; SPG76; spinocerebellar ataxia, CAPN1-related
Parent terms: is a autosomal recessive disease; is a hereditary spastic paraplegia
Evidence codes: IAGP association of genotype and phenotype

Genes annotated directly (1):
- CAPN1 (calpain 1): IAGP from ClinVar; IAGP from OMIM; IAGP from ClinVar PMID:16199547; 3 more
